# AD1058

Organism: Homo sapiens
Source: Probes & Drugs

Targets (8):
- ATM (ATM serine/threonine kinase): biochemical pActivity 5.49
- ATR (ATR checkpoint kinase): biochemical pActivity 8.6
- ATRIP (ATR interacting protein): biochemical pActivity 8.8
- LCK (LCK proto-oncogene, Src family tyrosine kinase): biochemical pActivity 5.59
- MTOR (mechanistic target of rapamycin kinase): biochemical pActivity 7.34
- NUAK1 (NUAK family kinase 1): biochemical pActivity 5.14
- PIK3CA (phosphatidylinositol-4,5-bisphosphate 3-kinase catalytic subunit alpha): biochemical pActivity 5.69
- PRKDC (protein kinase, DNA-activated, catalytic subunit): biochemical pActivity 6.92
